autosomal recessive nonsyndromic deafness 86
Mus musculus, Alliance of Genome Resources disease annotations

An autosomal recessive nonsyndromic deafness that has material basis in mutation in the TBC1D24 gene on chromosome 16p13.

Identifier: DOID:0110532
Synonyms: autosomal recessive deafness 86; AUTOSOMAL RECESSIVE NONSYNDROMIC HEARING LOSS 86; DFNB86
Parent terms: is a autosomal recessive nonsyndromic deafness
Evidence codes: IEA electronic annotation; TAS traceable author statement

Associated genes (1):
- Tbc1d24 (TBC1 domain family, member 24): implicated via orthology, IEA based on TBC1D24 (Hsa)

Shown not to apply (1):
- Tbc1d24 : not implicated, TAS (Tbc1d24<em3Tbf>) PMID:32987832
